Organism: Drosophila melanogaster
Source: Alliance of Genome Resources curated wild-type expression

Genes expressed here (1):
- Mhc (Myosin heavy chain): (adult stage, transcript expression) PMID:2116987

Structure: intracoxal trochanter depressor muscle cell
Any muscle cell (FBbt:00005074) that is part of some intracoxal trochanter depressor muscle (FBbt:00058844).
Identifier: FBbt:00003321
Synonyms: trdm cell
Parent terms: is a muscle cell of leg depressor muscle; is a muscle cell of leg extensor muscle; part of intracoxal trochanter depressor muscle
